Compound: PD005815
Species: Homo sapiens
Database: Probes & Drugs

Targets (5):
- DDR2 (discoidin domain receptor tyrosine kinase 2): biochemical pActivity 5.32
- MAPK11 (mitogen-activated protein kinase 11): biochemical pActivity 7.6; cellular pActivity 5.89
- MAPK12 (mitogen-activated protein kinase 12): biochemical pActivity 7.6; cellular pActivity 5.89
- MAPK13 (mitogen-activated protein kinase 13): biochemical pActivity 7.6; cellular pActivity 5.89
- MAPK14 (mitogen-activated protein kinase 14): biochemical pActivity 6.71; cellular pActivity 6.16
